GO term: iron ion transmembrane transport
Species: Macaca mulatta
Database: Gene Ontology annotations
Description: A process in which an iron ion is transported from one side of a membrane to the other by means of some agent such as a transporter or pore.
Identifier: GO:0034755
Synonyms: iron ion membrane transport; transmembrane iron transport
Parent terms: is a iron ion transport; is a monoatomic cation transmembrane transport
Child terms with annotated genes: heme transmembrane transport (3); iron import into the mitochondrion (2); iron ion import across plasma membrane (1); iron-sulfur cluster transmembrane transport (1)
Aspect: biological process
Evidence codes: IBA biological aspect of ancestor; IEA electronic annotation

Genes annotated directly (3):
- SLC11A1 (solute carrier family 11 member 1): involved in, IBA; IEA
- SLC11A2 (solute carrier family 11 member 2): involved in, IEA; IBA
- SLC40A1 (solute carrier family 40 member 1): involved in, IEA; IBA

Genes annotated directly: involved in, IEA (7):
- ABCB6 (ATP binding cassette subfamily B member 6)
- SCARA5 (scavenger receptor class A member 5)
- SLC39A14 (solute carrier family 39 member 14)
- SLC25A28 (solute carrier family 25 member 28)
- ABCB7 (ATP binding cassette subfamily B member 7)
- MCOLN1 (mucolipin TRP cation channel 1)
- ATG9A (autophagy related 9A)

Further genes annotated to more specific terms (3):
SLC39A8, SLC25A37, ABCC5
